Organism: Homo sapiens
Source: MSigDB 2026.2.Hs, GO biological process

Members (62):
ABL1, ADCY10, AIFM1, APP, ATF4, BACE1, BAX, BBC3, CASP1, CASP10, CASP12, CASP14, CASP2, CASP3, CASP4, CASP5, CASP6, CASP7, CASP8, CASP9, CCL3, CDK5, CDK5R1, CFLAR, CTNNB1,
DDIT3, EPHA7, FASLG, FBXW7, FIS1, FOXO3, GRIK2, GRN, GSK3A, GSK3B, HRK, HTR2A, ITGA1, LCN2, MAP3K11, MCL1, MIR200A, MIR98, MMP2, MYB, NF1, NOS1, NUPR1, PAWR, PCSK9,
PHB1, PITX3, PRNP, RILPL1, RIPK1, SRPK2, ST8SIA2, TFAP2A, TFAP2B, TGFB2, TNF, TRAF7

Gene list: GOBP_POSITIVE_REGULATION_OF_NEURON_APOPTOTIC_PROCESS
positive regulation of neuron apoptotic process
Exact source: GO:0043525
